Organism: Homo sapiens
Source: CellMarker 2.0
Tissue: Cartilage
Condition: normal

Marker genes (27):
- ALCAM (activated leukocyte cell adhesion molecule): reported as CD166; company (PMID )
- ANPEP (alanyl aminopeptidase, membrane): reported as CD13; company (PMID )
- CD19 (CD19 molecule): company (PMID )
- CD34 (CD34 molecule): company (PMID )
- CD44 (CD44 molecule (IN blood group)): company (PMID )
- ENG (endoglin): company (PMID ); experiment (PMID 26883322)
- ERBB2 (erb-b2 receptor tyrosine kinase 2): reported as CD340; company (PMID )
- ITGA4 (integrin subunit alpha 4): company (PMID )
- ITGA5 (integrin subunit alpha 5): reported as CD49e; company (PMID ); review (PMID 23881068)
- ITGAV (integrin subunit alpha V): reported as CD51; company (PMID )
- ITGB1 (integrin subunit beta 1): reported as CD29; company (PMID )
- KIT (KIT proto-oncogene, receptor tyrosine kinase): reported as CD117; company (PMID )
- Ly6A/E: company (PMID )
- MCAM (melanoma cell adhesion molecule): reported as CD146; experiment (PMID 27130221)
- MME (membrane metalloendopeptidase): reported as CD10; company (PMID )
- NCAM1 (neural cell adhesion molecule 1): reported as CD56; company (PMID )
- NGFR (nerve growth factor receptor): reported as CD271; company (PMID )
- NOTCH1 (notch receptor 1): review (PMID 23881068)
- NT5E (5'-nucleotidase ecto): reported as CD73; company (PMID ); experiment (PMID 26883322)
- PDGFRB (platelet derived growth factor receptor beta): company (PMID )
- PECAM1 (platelet and endothelial cell adhesion molecule 1): reported as CD31; company (PMID )
- PTPRC (protein tyrosine phosphatase receptor type C): reported as CD45; company (PMID )
- STRO-1: review (PMID 23881068)
- TFRC (transferrin receptor): reported as CD71; company (PMID )
- THY1 (Thy-1 cell surface antigen): reported as CD90; company (PMID ); review (PMID 23881068)
- TNFRSF1A (TNF receptor superfamily member 1A): reported as CD120a; company (PMID )
- VCAM1 (vascular cell adhesion molecule 1): reported as CD106; company (PMID )

Cell type: Mesenchymal stem cell, Cartilage
Cell Ontology: CL:0000134
Papers: Mesenchymal stem cells in joint disease and repair. Nature reviews. Rheumatology 2013 (PMID 23881068) | Reprogramming of blood cells into induced pluripotent stem cells as a new cell source for cartilage repair. Stem cell research & therapy 2016 (PMID 26883322) | Human Cartilage-Derived Progenitor Cells From Committed Chondrocytes for Efficient Cartilage Repair and Regeneration. Stem cells translational medicine 2016 (PMID 27130221)
